Organism: Homo sapiens
Source: ChEA3 tissue library, other lower GI
Content: genes co-expressed with the factor in samples of this tissue

Co-expressed genes (300):
AC090958.5 RP11-141C7.2 IFNWP19 AC010642.2 RP11-123K3.4 KRT89P RP11-250H24.2 AC073464.7 STRIP1 RP11-141C7.5 RP11-690I21.3 MYADML2 MOXD2P RP11-23J9.6 RP11-382B18.5 CEACAM20 RP13-210D15.9 GS1-600G8.4 AL365273.1 CYP4F23P ENPP7P7 AC130709.1 RP11-69H7.2 PDZK1P1 SLC25A24P1
TRBV27 TRGV3 RP11-440I14.4 AKR1C8 RP11-885B4.2 RBMY2TP RP11-586K12.13 NBPF4 SULT1A3 AC007228.8 AC096579.13 ANTXRLP1 RP11-15B24.3 GPR79P CH17-478G19.2 FAM187B2P RPL23AP1 XXBAC-BPG181B23.6 BP-2171C21.2 VENTXP6 PPP1R2P1 CPLX3 PTMAP4 RP11-84A14.6 TRGV4
CTXN2 PGBD4P3 ZBTB32 PFN1P3 NBPF7P HMGN2P47 AC025263.3 ENPP7P3 ST3GAL1P1 BMS1P7 RP5-1059H15.1 NBPF5P RP11-508N22.9 CDRT15 OR10Y1P RP11-403I13.9 ANTXRL TRGV1 TRBV11-1 AC093724.2 PFN1P9 CTD-2547E10.6 ENPP7P2 TMEM247 ZBTB45P1
LILRP2 OR5BK1P API5P2 RP11-723O4.3 PTCHD3P1 RP11-481L19.3 LRRC77P MRPS6P2 RP11-505K9.4 RP11-481L19.2 OR8B1P ATXN3L PFN1P4 ENPP7P4 RP11-100G15.12 DEFB109B RBMY2EP MYH1 FAM27B BMS1P21 RP11-343C2.9 MALL PKD1L3 NBPF6 RP11-77K12.5
SLC6A21P RP11-157L3.6 RPS9P1 RP11-403I13.4 HSFY2 RP11-756A22.7 RP11-1223D19.2 RP3-465N24.5 NIPA2P1 HCG27 AP002884.2 RP11-12A20.11 RP11-345F18.1 FAM74A3 PCBP2 HMGN2P28 IMPA1P1 XX-FW81066F1.2 RPS21P4 C5orf67 CTC-250P20.2 SPTLC1P1 BMS1P3 UOX RP11-474N8.9
RP1-172N19.1 AP1B1P1 AC213203.1 SNX18P26 DEFB109D UBE2L2 RP11-64D22.5 RP11-303G3.6 SERPINA15P PHB1P8 RP11-402G3.5 HCG22 RP4-614O4.11 NUP210P3 OR5BT1P AC114737.3 LY6L SEC16B RP11-83J16.3 CCDC196 FBP2 CCDC179 RP11-23J9.7 SLC25A24P2 RP11-433C9.3
AC010547.9 TRGV5 RP11-741G21.1 RP11-529I21.2 GLUD1P6 CD99P1 HMGN2P20 RP11-262H14.11 FADS2B FAM25A OR5BA1P RP11-50E11.2 HNRNPA1P7 PAGE5 RPL23AP18 AC027682.1 ALPP AC005779.2 BTG1P1 RP11-392E22.5 OOSP1 ZNF705EP RP5-937E21.8 RP11-128B16.5 PFN1P6
AC055876.1 AP005242.1 RP5-875O13.7 RP11-404P21.9 GOLGA8M ACTN3 ACSM4 NME2P1 MT1CP RP11-536C10.20 CTD-2134P3.2 GS1-259H13.13 FIGNL2 OR2A1 RNY4P13 PRSS51 RP11-576N17.3 CYP4F25P AC144568.4 RP11-403P17.5 RP11-495P10.9 XKR7 RP11-478C6.2 AF011889.5 OR8T1P
RP11-214K3.25 PARP4P3 PIK3R6 FAM238A RP11-236F9.2 PDXDC1 RP11-369J21.13 FOXD3 RP11-550I24.3 IDSP1 RP11-368M16.7 RP11-453E17.3 SNX18P2 RP11-55J15.2 ESRRAP2 AC007283.4 FAM25G CTC-295J13.3 IL36RN SVIL2P PCBP2P1 RP11-454P7.3 TRBV11-3 KRTAP5-2 HNRNPA1P9
HNRNPA1P62 RP11-23J9.3 NLRP3P1 ABCB1 UBE2L4 AP003419.11 SIGLEC6 TLX1 RP11-58C22.1 SMURF2P1 CTC-479C5.6 PPP2R2D MED28P7 RPL23AP51 MGAM2 AC243587.1 HMGN2P5 CHRNB2 HMGN2P27 GREP1 FMO2 RP11-98L12.2 OR52V1P DNMT3L AF213884.1
RP11-274B21.12 SPDYE18 TMEM238L TRGV2 RP11-574E24.3 HNRNPA1P17 CDRT15P1 OR52H2P MT1DP VPS11 RP11-40F6.1 RP11-12A20.13 LMAN1L RP5-875O13.6 RBBP4P2 PFN1P10 SIGLEC17P CPSF1P1 RP11-1281K21.2 HMGN2P35 PRAC2 KCNJ10 CALR4P RP11-495P10.10 RPL23AP11
CSPG4P13 HNRNPA1P33 DEFB131A RP11-96C23.11 RP11-212P7.1 UBE2Q2P6 RP11-193F5.4 RP11-403F21.4 AGAP13P IGHVII-44-2 OR2U1P RPL7P60 ACKR5 IGKJ2 OR2A42 NPM1P43 BMS1P2 CTD-2313N18.7 KDM4E RPSAP41 IL9R MYH2 PGAM2 SMIM2 H2BP2

Transcription factor: ALX3 (ALX homeobox 3)
